Organism: Rattus norvegicus
Source: miEAA, MNDR mature

microRNAs (33):
- rno-miR-1-3p
- rno-miR-125b-5p
- rno-miR-127-3p
- rno-miR-128-3p
- rno-miR-132-3p
- rno-miR-132-5p
- rno-miR-133a-3p
- rno-miR-140-3p
- rno-miR-143-3p
- rno-miR-146a-5p
- rno-miR-146b-5p
- rno-miR-181a-5p
- rno-miR-181b-5p
- rno-miR-196c-5p
- rno-miR-199a-3p
- rno-miR-203a-3p
- rno-miR-21-5p
- rno-miR-210-3p
- rno-miR-218a-5p
- rno-miR-223-3p
- rno-miR-224-5p
- rno-miR-25-3p
- rno-miR-31a-5p
- rno-miR-369-3p
- rno-miR-434-3p
- rno-miR-466b-5p
- rno-miR-541-5p
- rno-miR-7a-5p
- rno-miR-7b
- rno-miR-872-5p
- rno-miR-92a-3p
- rno-miR-92b-3p
- rno-miR-93-5p

microRNA set: Multiple sclerosis chronic progressive
